Charcot-Marie-Tooth disease type 1E
Rattus norvegicus, Rat Genome Database disease ontology annotations

A Charcot-Marie-Tooth disease type 1 that has material basis in autosomal dominant mutation in the peripheral myelin protein-22 gene (PMP22).

Identifier: DOID:0110153
Synonyms: Charcot-Marie-Tooth disease and deafness; Charcot-Marie-Tooth disease-deafness; Charcot-Marie-Tooth disease, demyelinating type 1E; Charcot-Marie-Tooth neuropathy and deafness, autosomal dominant; CMT1E; deafness with Charcot-Marie-Tooth disease
Parent terms: is a Charcot-Marie-Tooth disease type 1; is a autosomal dominant disease; is a sensorineural hearing loss
Evidence codes: ISO sequence orthology; ISS sequence or structural similarity

Genes annotated directly (2):
- Pmp2 (peripheral myelin protein 2): ISO from ClinVar PMID:25741868
- Pmp22 (peripheral myelin protein 22): ISO from CTD; ISO from OMIM; ISO from ClinVar PMID:11545686; 1 more
